ZNF282 (zinc finger protein 282)
Homo sapiens, ChEA3 tissue library, upper GI

Content: genes co-expressed with the factor in samples of this tissue

Co-expressed genes (300):
CPN1, FFAR3, DND1P1, AL365181.1, HNRNPA1P41, VTN, LLNLF-173C4.2, RP11-555K12.2, RPL35AP3, ANKRD34B, SNX17, CFC1, PDLIM4, DSCAML1, FH, PSD, PHF20, RPS15AP6, IPO5, CCDC154, RP11-15K19.2, PROX1, TERF1P4, FGF14, GHRL,
SGCZ, HNRNPA1P23, KLHL32, RP11-611L7.2, CPT2, CALY, CDK5R2, MAPK8, RP11-438J1.1, MMRN1, PMCHL2, QPCT, CMAHP, ASPNAT, BRF2, ROBO3, TTC1, SEPTIN5, RP11-226L15.1, PRKCG, AC145141.1, UBXN4, GLYCTK, CDC25C, TMEM131,
GSTT2, STXBP5L, RPL21P134, CHRNB2, TLE6, POTEJ, ZNF852, ALPL, RABEP2, TRIM61, ASPDH, FAM89B, REC8, ZNF692, ASMT, USP9YP21, KCNH2, CIB2, HEPACAM2, SGPL1, POLR3K, BTBD17, WDR4, GRIK5, GRIA3,
NPIPB15, F10, NAALADL1, RP11-146N23.1, PGRMC1, IL2RB, SCO2, MRPS31P4, OXSM, ABTB1, LINC02693, TCF19, LRATD1, NKX2-2, AGAP3, VPS37D, CNIH2, ARX, DDX25, RDH12, RPL23AP8, GPI, SF1, RP11-831H9.11, PFKL,
PHGR1, ARHGEF35, CLEC4GP1, C1orf226, DNAJC12, CENPQ, AC109829.1, INSM1, RGL3, KIF1A, VWA5B2, MCM5, PROC, SKIDA1, PCDHA1, CCDC28A, SDK1, ZDHHC7, FLACC1, ATF4, TAS2R30, ZFP69B, RASGRF2, ZNF446, MED1,
AGT, F2, FARSA, PIK3R2, RP5-890O15.3, OVGP1, CATSPERE, OSGIN2, MRPL58, HNRNPA1P3, ATP6V1A, PLXNB3, PPID, RP4-581O6.1, TGFB2, CRYGS, MTND2P8, AC087650.1, RP11-511H9.3, SUCLG1, LSMEM2, SOX15, MYL10, CACNG4, RPS4XP16,
RP1-199J3.5, UBA1, FAAH2, ACBD3, MAP1LC3C, ODAD3, C1orf53, AC010646.3, DCUN1D4, HACD1, AL354822.1, AC255361.1, AC005752.10, PNPT1, RIMOC1, SLC25A14, TMEM115, PEX5, GNB3, KIRREL2, PNOC, DAP, ING4, DHRS13, IGSF1,
CTD-2287O16.1, NPEPL1, CHGB, RPS6KC1, MLXIPL, HAGHL, QDPR, CEP63, TMEM164, EXOSC2, IPO13, TMCC3, MBOAT7, TWNK, CTC-425K20.1, UCKL1, AC093106.4, RPL37AP1, DHX16, TRAF7, SERF1A, RP13-130D24.1, RYBP, PPP1R11, PELI3,
KBTBD6, LYSMD1, PGAM2, SF3A2, RAB38, AC093698.1, REEP5, ZNF614, FUCA2, RP11-407P2.1, TP53I13, CTA-276O3.4, PAIP1, TIPIN, SCN3A, ESS2, SSTR1, DIRAS1, NSMCE2, NATD1, VEGFD, TRIAP1, ZNF665, KCNH6, LANCL1,
GOLPH3, ZNF266, SCAMP3, ODF2, LRRC34, HES4, NACAD, PARP6, PRCC, RP11-196G11.1, TM2D2, PHETA1, GALNT5, TRIM46, RPL21P110, HAUS6, PRKACB, RAC2, RP11-763B22.3, PDZD4, ATP9A, FITM2, BASP1, STRA13, EEF1A1P15,
RP11-288H12.3, DSTNP1, CTD-2270N23.1, SPIN2A, BBS10, SHC2, VWA5A, PRKCQ, SNX31, NCOA5, CDA, ATAD3A, PCSK9, TRNP1, LRRC8C, ABHD15, CPB2, PELP1, CKAP4, RAPGEF4, FASTK, YAE1, DNAJB2, COMMD3-BMI1, MTCO3P12,
CNNM1, SP4, ZFR, ARVCF, GBF1, FBRS, ZNF789, GTF2H4, SUCLG2P4, VASH2, MAPK14, ANKRD40, MARK3, FANCA, NEUROD1, DDR1, FAM197Y9, KCNH8, EIF2D, SCAMP5, CLU, C2CD2, ARPC4, ERBIN, UBFD1
